# cocaine abuse

Organism: Rattus norvegicus
Source: Rat Genome Database disease ontology annotations
Evidence codes: IDA direct assay; IEP expression pattern; IMP mutant phenotype; ISO sequence orthology

A substance abuse that involves the recurring use of cocaine despite negative consequences.

Genes annotated directly (39):
- Pdyn (prodynorphin): IEP PMID:12523490; IEP PMID:7694032
- Hcrt (hypocretin neuropeptide precursor): treatment, ISO PMID:29454841
- Creb1 (cAMP responsive element binding protein 1): IDA PMID:18001273; ISO PMID:24205196
- Bdnf (brain-derived neurotrophic factor): ISO PMID:31280332
- Crhbp (corticotropin releasing hormone binding protein): ameliorates, ISO PMID:30844877
- Htr2a (5-hydroxytryptamine receptor 2A): IEP PMID:27733540; IMP PMID:11259563 | treatment, IMP PMID:20814782
- Pnoc (prepronociceptin): IMP PMID:23219985
- Fosb (FosB proto-oncogene, AP-1 transcription factor subunit): IEP PMID:17572394; ISO PMID:9294222
- Cd40lg (CD40 ligand): severity, ISO PMID:21806491
- Ntrk2 (neurotrophic receptor tyrosine kinase 2): ISO PMID:31280332 | treatment, ISO PMID:27576164
- Htr2c (5-hydroxytryptamine receptor 2C): treatment, IMP PMID:20814782
- Mapk3 (mitogen activated protein kinase 3): IDA PMID:25522720
- Fos (Fos proto-oncogene, AP-1 transcription factor subunit): treatment, ISO PMID:28366798
- Htr1a (5-hydroxytryptamine receptor 1A): IEP PMID:9723786 | treatment, IMP PMID:31437433
- Ccl5 (C-C motif chemokine ligand 5): severity, ISO PMID:21806491
- Cartpt (CART prepropeptide): ISO PMID:15009677
- Bmal1 (basic helix-loop-helix ARNT like 1): ISO PMID:15994025
- Chrna5 (cholinergic receptor nicotinic alpha 5 subunit): onset, ISO PMID:32841724
- Chrnb4 (cholinergic receptor nicotinic beta 4 subunit): onset, ISO PMID:32841724
- Oprl1 (opioid related nociceptin receptor 1): IMP PMID:23219985
- Tlr2 (toll-like receptor 2): ISO PMID:26860188
- Fkbp5 (FKBP prolyl isomerase 5): sexual dimorphism, IEP PMID:31029877
- Nr3c1 (nuclear receptor subfamily 3, group C, member 1): ISO PMID:29761890 | treatment, IMP PMID:12805318; IMP PMID:9765324
- Bche (butyrylcholinesterase): severity, ISO PMID:21540357
- Npas2 (neuronal PAS domain protein 2): ISO
- Per2 (period circadian regulator 2): ISO PMID:15994025
- Cry1 (cryptochrome circadian regulator 1): ISO
- Cnr2 (cannabinoid receptor 2): treatment, IMP PMID:31437433
- Prl (prolactin): treatment, ISO PMID:17391744
- Homer2 (homer scaffold protein 2): IEP PMID:29234834
- Gria1 (glutamate ionotropic receptor AMPA type subunit 1): IEP PMID:11801363; ISO PMID:22197517 | sexual dimorphism, ISO PMID:33497752
- Clock (clock circadian regulator): ISO PMID:15994025
- Chrna6 (cholinergic receptor nicotinic alpha 6 subunit): susceptibility, ISO PMID:24675634
- Npy1r (neuropeptide Y receptor Y1): susceptibility, ISO PMID:33242852
- Per1 (period circadian regulator 1): ISO PMID:15994025
- Fgf2 (fibroblast growth factor 2): IEP PMID:27114539
- Mb (myoglobin): ISO PMID:8989474
- Trpv1 (transient receptor potential cation channel, subfamily V, member 1): treatment, IMP PMID:31437433
- Mapk1 (mitogen activated protein kinase 1): IDA PMID:25522720

Identifier: DOID:809
Synonyms: cocaine use disorder
Parent terms: is a substance abuse; is a Cocaine-Related Disorders
